# PD224899

Organism: Homo sapiens
Source: Probes & Drugs

Targets (4):
- BMX (BMX non-receptor tyrosine kinase): cellular pActivity 7.33
- BTK (Bruton tyrosine kinase): covalent; biochemical pActivity 8.3; cellular pActivity 8.3
- EGFR (epidermal growth factor receptor): cellular pActivity 6.95
- ITK (IL2 inducible T cell kinase): cellular pActivity 5.22
